Set: TE-11
Species: Homo sapiens
Database: Harmonizome dataset GDSC Cell Line Gene Expression Profiles
Description: A immortal human esophagus-derived cell line cell that has the characteristics: Human cell line derived from esophageal cancer. Moderately differentiated squamous cell carcinoma. TKG0262(Deposited from Tohoku Univ.). (Cell Line Ontology, CLO_0051373)
Set type: cell line
Association: gene-cell line associations by differential expression of gene across cell lines
Measurement: gene expression by microarray

High expression (907):
PDE4C, ZNF611, HAUS2, KLC1, H4C1, CRYGA, TMEM163, MTHFR, ZNF160, PGF, SLC35E1, ZC3H7B, ATP8B1, GLP1R, NXPE4, ATL2, ATP8B3, FBXW12, TBX6, EPN1, PDE10A, LSM3, SKP1, POLR1B, H3-4,
PRDM9, MTNR1B, TAOK1, TBX4, FTH1, CFL1, BTF3, ROBO2, SDK1, ZNF440, H3C12, FOXP3, IFNA5, COMMD1, DIP2A, SLC6A7, LRRFIP1, JAK3, ROCK1, COX7C, SPATA1, H2AC17, NACC1, TSR1, TACR1,
ACTG1, OR12D2, TRPV5, POU4F3, GPR32, TXN, ERC1, CAMK2D, CTTN, LILRP2, GPR68, OR1A2, TEX12, LALBA, GHSR, SLC49A3, DNAH3, IL2, AREG, TAS2R3, SRI, CYP2A6, CCDC87, GCNT2, GAPDH,
NAG18, KTN1, NACA2, SHH, ZNF484, SEMG2, TMEM143, G6PC2, KLRA1P, CEP97, TSPO2, LOC647070, OR6A2, SLC26A1, CYP3A43, SFTPC, MAP2K7, SRP14, GPR31, CYLC1, SEMA6C, FRMD1, CCDC33, KCNQ4, MTRF1L,
TRERF1, LILRA6, FUT5, PDE7B, GRK1, NTN3, SMCP, ULK4, DKFZP434A062, GABARAPL3, GYS2, KIAA0894, DAO, PCDHGA9, RPLP1, PNLIP, CYP4A11, CKS2, GRIN2A, ROS1, MOGAT2, PODNL1, CCR3, COX7B, SPRY4,
MYO7B, TAAR5, H3C3, LMTK2, ZNF225, NR5A1, HHCM, GSK3A, RPS23, CDADC1, SLC25A42, GLRA2, RPL32, FTL, ZNF343, MATN1, BRD2, FTH1P5, SYT5, OR7E24, CDK3, CPA1, DBT, CCL25, MLN,
SLC28A1, RPL8, CCKAR, BTBD9, SP1, CELA2B, UBQLN3, PART1, CIDEA, CACNA1C, GPR132, NTN1, AGTR2, RPS27A, FAM90A1, HPR, CHRNA2, RPL23A, RPS15A, GNRH2, IFNA14, PRX, ATP1B4, NPM1, TAT,
CHRM5, MYF5, H2BC10, AVPR1A, ANKRD10, RPS18, MSI1, TUBA4B, DCLRE1B, ACKR5, SLC12A6, SLCO1B1, POLH, RPS17, TAS2R16, SPAG8, RPS14, GPR157, RPLP0, USP29, ASH1L, ACRV1, H4C6, RPS2, FCAR,
RPL41, SOX21, H2BC8, LMX1B, DNASE1L2, ARF1P1, LOC51145, CDKL5, CCL11, ODF2, PCDHA10, SCN7A, LILRA1, DMP1, IFNA4, MS4A5, RPL4, PABPC3, POM121, SLC10A1, PRO2964, EDA2R, DRD1, RPS3A, CCL16,
EIF1, LFNG, CYP1A1, KCND3, PABPC1, WFDC8, FLJ21369, MBL2, HCG4B, NIPAL2, H4C2, OPN1SW, SLC6A11, ASIP, BMP8A, TRPM6, SLC6A5, RPL24, CLDN17, VENTXP1, ZNF155, FLJ11292, PDE12, GRIN2C, CYP21A2,
TRIM46, H2AC15, NACA, KIAA1217, RPS24, IFNB1, GYPA, CCDC70, PRPS1L1, ZNF354A, RNF126P1, TAS2R14, PTMA, SULT1B1, OPHN1, CBX4, GABRA6, SCN10A, TONSL, HSPB1, HHLA1, LYVE1, ANKS1B, PTGER1, TMEM40,
CAPN11, HNRNPA2B1, USP53, ALG12, ADRA1A, CACNG2, PKD2L2, SCD5, TAS2R10, PPY, PRDX1, FGF16, KRT24, CHCHD2, PNLIPRP1, DNAH2, ACVRL1, FHL5, GZMH, IFNW1, PROZ, LILRB2, TNMD, PCDHGA1, RPL39,
GUCA1A, MBTD1, HES1, BMPR1B, DIAPH2-AS1, AGER, AQP4, PAFAH1B2, ZNF639, CTNNA3, ELOA2, LAMB4, RAP2B, MS4A12, RPL17, CRYBA1, CHRM4, LRIT1, IMPG2, PCDHB12, MIA2, SDHB, OPRPN, NEU3, H2BC15,
GTF2H3, FCGR3B, ST7L, PURG, GEMIN7, PRDM12, COQ7, CYP4F8, RABEP2, LRRC23, ZPBP, ADIPOQ, NGB, RAN, CNKSR2, FRMPD1, FEZF2, KCNE5, JPT1, CYP2W1, PAX5, RHO, GPR4, AMHR2, SMR3A,
RFPL3, CD207, CCL19, PGR, RPL13, VEZT, TTC22, HSP90AA1, PCDHA5, A4GALT, ETFA, CYP17A1, WDR33, COL26A1, NEUROD4, EFR3B, KLK13, TBX10, TPT1, GH2, THRAP3, OXT, GALNT8, TECTA, KLHL24,
KLK15, MYO3A, MIP, SCTR, CCDC14, DNAJA4, IGHMBP2, MMP27, COQ3, RPS7, IL37, NR2E3, BMP15, PUS7L, RPL22, PHEX, IFNA17, TAS2R8, CFAP45, SCAND2P, TCP10L3, HRC, CPNE6, SLC6A4, MTERF1,
TCP11, STAB1, IGLV6-57, TEX13A, RPL9, TIGD6, H2BC11, GPATCH3, SLC11A1, GSR, RPL12, MLLT10, TEK, RPS29, DPF3, PMCHL1, MTMR7, EFCC1, POLR1F, NPHS2, DKFZP434C153, DGCR6L, SLC25A3, KRT38, LRTM1,
PLEKHH3, MOBP, NRL, RAB40C, DCSTAMP, H3C2, ALPK1, GJB4, AKR1C1, PDE3A, HGFAC, XYLB, STATH, SCN2B, EEF1D, H1-6, ATF7, AKR1C2, SNRPF, MC2R, HDAC11, EDN2, ULBP2, GH1, MAP3K20,
OR7A10, UGT2B4, B4GALT4, ULBP1, NMB, TNP2, NCR2, DSPP, KLHL11, HTR1B, GARNL3, SLC4A10, H4C5, HIF3A, TP53TG1, HUWE1, CCAR2, PTCRA, ANXA2P1, SNAI1, RPS10, CES1P1, BTRC, PRKACG, FCER1A,
CYSLTR1, VDAC2, CHRNB2, IGFALS, CRB1, PRDM14, LRAT, RPL19, RPL5, PRAMEF10, PDE6H, GRTP1, SYNPO2, TBX5, HAO1, FETUB, CTLA4, MAK, GRIK1, CA5B, KRT31, TRIM10, COL10A1, NSA2, CCL21,
PADI4, KRT83, ALMS1, PRKAA1, AFDN, HCRTR2, H3-3B, CA6, SNTG2, YBX1, BCL2L10, FAM13C, CHRNB3, PCLAF, CD209, SERPINA4, CYLC2, NOS1, CACNG1, GRM3, RAB3IL1, PMFBP1, GJA3, TMEM177, TRDN,
ACSBG2, ADCY10, CACNA1D, ADAM3A, IL1RN, IL9R, IFNA16, MARCHF1, ZSCAN5A, ABCB8, CMA1, RNF186, ALX4, TFAP4, RECK, OMD, TRAFD1, SERPINA10, SPOCK3, SOAT2, AVPR1B, CXCR6, CYP26A1, KIF25, TEKT2,
CLEC4E, SLC28A2, PRG4, RPL39L, ADH7, KIR2DS1, SRA1, SLC25A5, ATP11A, KIR2DL5A, FGF23, PRR11, SNRPG, CDX4, FIP1L1, TNFSF18, OR2H2, TAS2R9, PLSCR2, IL12B, IGSF9B, IL3RA, HLA-DOA, STN1, HPSE2,
EXOC6B, ATXN8OS, ESS2, SFTPB, SSTR3, RPL38, GSTM5, GNAT3, GINS3, DAPP1, CLINT1, LHX1, CYP3A4, HOMER1, FASLG, MYL6, ASIC3, TRMT112, PLG, KRT13, CTF1, ART1, PAX7, UBC, GABRR1,
GFI1B, KCNK2, IL36A, SARDH, NAV1, IFNG, ATP5F1E, TRGV7, RPS6KA6, CALML3, MMP12, VCPIP1, GRM5, H2AC8, KRT8P12, PCDHA3, DAB1, MYO15A, TTLL2, COX5A, HSPA6, ASB4, KRT33B, ENY2, GCK,
WDR4, SLC12A5, FMO1, COMP, GPR20, ZMYND10, GP2, DMRT1, CCKBR, NEURL1, TRPC7, ASGR2, HTN1, ATP5PD, ZNF324B, FOXH1, MASP2, UMPS, CYP26B1, KCNJ3, MEP1B, DRC11, AHSP, OPRM1, KPNA5,
NR6A1, KLHL25, APLNR, SPRR2C, ODF1, CEBPE, IGF2-AS, LINC02249, MEPE, ARTN, CPA2, MMP13, LPP, GRM1, PTCH2, CD34, PBOV1, GATA1, MPZ, TTTY1, ARHGAP11A, RPL7, SLC7A4, FAM106A, FLJ13224,
PIN1P1, CCL18, DES, RPS4X, HCN4, LOC145678, CKM, MRPL20, CCT6A, RHBDD3, RAB11A, A4GNT, EEF1A1, HCG9, SMAD5-AS1, MRPL11, IL5RA, POU3F1, FADD, CAMK2A, FYB1, PREX2, GPX2, TMPRSS5, PDCD1LG2,
TBCA, ZP4, ADRA1D, NOCT, CA4, FCN3, ZNF235, KCNN1, SLC7A10, KIR3DL2, THTPA, CFHR2, MS4A6A, CDHR5, TACSTD2, PCDH1, DNMT3L, PLAAT2, COX6A2, ALOX12B, PNLIPRP2, RGSL1, H2BC17, AMPD1, PSMA3,
SELE, RASA3, RIOK3, SLC5A5, PDLIM1, FOXO4, INCENP, CD8B, IL33R, GIT1, C1QB, LOC440792, MTMR8, FCRL2, SIRT3, NOX1, GLB1L, TCOF1, CDC14A, C9, ANXA10, VN1R1, RFPL2, MUC7, SLC15A1,
FBXW10B, RPS27, UBE2D2, PARP11, PCDH12, COL8A2, ITCH, RPLP2, RS1, EXTL1, SOX14, ADAMDEC1, HMGB3P1, KCNAB3, SYTL2, CSN3, PPP2R2B, NME8, AKR1C4, CILP, SLC39A2, LDHAL6B, TPSAB1, SLC14A2, APOBEC3A,
HAMP, HEXIM1, SNRPA1, NOVA2, DKK4, GRK4, PML, KLK12, ZNF385D, FZD10, MYH4, RPS21, PCDHGA11, RNF185, SNAPC2, ZNF407, SCN1A, CDHR2, DDO, CYP11B1, TNFRSF4, SIGLEC8, CACNA1I, BTN2A3P, SUMO2,
DLK2, SSTR4, DNAJC17, ETV7, SLCO1A2, MLNR, SLC38A12, FMO2, KRT16, PHC3, VEGFD, CD68, GTPBP8, FKBP5, DNAH7, MEP1A, RAG2, BRSK2, CCIN, CCL17, CLIP4, MMRN1, MYOM1, ELSPBP1, OR52A1,
ENTPD7, MADCAM1, CTAGE1, DLGAP2, REM1, RPL6, MRPL58, CHD2, CEACAM7, TRPV1, MC3R, CROCC, RPAIN, EIF5, WNT7A, POLR3G, SFTPD, DPYS, KDM8, SLC1A2, RAD51B, S100A2, RAB3D, PLEKHG3, SAMD9,
TK1, RPL28, CHRNA4, VSX1, ETFB, RNASE2, ODAM, CARD14, RPS12, NEUROD2, PRTN3, CSTA, DOC2B, SOCS3, HMX1, ZNF747, KCNJ5, POU1F1, CSF3, IGHG1, DCLRE1A, GPC5, SLC12A3, H2AZ1, TRPM3,
INSL5, CYP1A2, SIRPB1, FGF18, FBRS, PSMA6, SOX3, SLC2A2, DNAH9, ALDOA, HCAR3, PPBP, PTENP1, EXOSC1, OIP5, SGCD, ATN1, TEX11, MTAP, CAPN9, ATXN3L, SERPINB10, FSHB, DPPA4, CST8,
TEX15, ADAM7, UTF1, GHRH, SIGLEC6, OVOL1, ALDH3A1

Low expression (310):
COPS7B, WDR7, VPS11, HIRA, ZNF282, TSC2, ZKSCAN5, UVRAG, SS18L1, MTR, E4F1, MON2, DPM3, LIN37, MAU2, CHPF2, GAPDHS, LRCH3, CCNT2, AGO1, SIDT2, SIRT2, PARN, RNASEH2B, SENP5,
MTMR3, GYS1, NAGK, ATP13A1, DNAJB9, PYGB, MECR, USF2, NUP133, STAM2, PTCD1, TULP4, RNF121, POFUT2, UGGT1, ARID4A, WDR19, CCS, SETDB1, ZFAND3, POLRMT, PIP5K1C, VPS13B, WDR13, CDK9,
ZBTB24, TBCCD1, CREB3, POP1, RNF38, LZTR1, SLC35D1, MTHFD2L, HINFP, ZBED1, SLC39A7, PPP2R1B, PLD3, WDR37, CRNKL1, PCBP4, ZNF3, NEK1, SMARCAL1, WDR47, MED23, STX7, RAB6A, PRDM10, ZSCAN32,
GNA12, WDR45B, CENPT, YTHDF3, ATF2, REV3L, FAM32A, PAPOLG, THOP1, MUM1, DCUN1D2, CNP, FAM149B1, SLC75A1, ASAH1, SNAPC4, ARL8B, ANKS1A, MACF1, HCFC2, UBR2, SLC25A12, ZNF576, GPBP1L1, TRAPPC4,
NAA16, CTNS, TGFBRAP1, STARD3, DAP, PLEKHB2, SIN3B, MLLT11, SSR3, DEGS1, OTUD3, NADSYN1, GCC2, G3BP2, RNMT, TRMU, SCAMP4, PRPF38B, PEX7, RPS6KA3, PEMT, PPIP5K2, ENTPD4, PLA2G6, PLCXD1,
USP5, MPHOSPH8, ANGEL2, CDC40, GGTLC1, ZNF174, ASB1, GON4L, ZNF638, UBE2J1, PSKH1, ZNF189, ZNF107, PPAN, NOSIP, DMWD, LRBA, ZNF84, ZFYVE26, MAD1L1, IQCE, PHKG2, MAT2A, N4BP2L2, HIBCH,
NBPF10, MLX, SON, AP3M2, ZMYM1, CUL5, LZTFL1, SLC12A9, TNKS2, CLDN15, TBC1D17, CDK12, STXBP1, EXOG, ZFR, ZNF451, CREBZF, CLIC4, GAK, TOLLIP, CYP20A1, CD320, USP20, WDR82, GGNBP2,
URGCP, CTH, TRAK2, AGTPBP1, USP9X, MED9, PFAS, ATP9B, EIF3G, GRINA, POP7, AVL9, TLK1, PEPD, ARID4B, PCM1, ZNF432, ZNF180, THAP1, STAM, SEPTIN2, PLSCR3, UTP14C, ZNF41, NUP43,
CDIPT, TUBG2, ARHGAP17, MOAP1, MTMR6, ZNF117, SLC4A2, TOR1AIP2, API5, CSGALNACT2, ERCC3, GOLIM4, UBE2M, THAP12, TRNAU1AP, SDAD1, HERC2, PEX11B, FMO4, CLCN2, ZNF473, REST, PRUNE1, PRKRIP1, EZH1,
VAMP4, TWF2, DDHD2, SEC23B, KDM5C, ZKSCAN1, SLC17A5, NCSTN, PHC2, NISCH, OSBPL8, BLTP2, LRP5L, HPS5, TEX2, ANKRD40, CARD8, LPIN1, RRP15, ATAD3A, PKD2, CTTNBP2NL, RAB2A, ERCC8, MFHAS1,
GLS, BLTP1, FNTA, SEC31A, SIK2, SEPTIN6, ATPAF2, GDPD5, GIT2, FCHSD2, ZNF75D, CLASP1, ACVR2A, MMUT, ORAI3, DHDDS, GNB1, MPPE1, RPS28, RANBP9, GOLGA8B, ASTE1, PUS7, NME4, FOXP1,
RABIF, CERS2, ARHGEF1, PARP16, PTP4A1, TSNAX, PMS1, PRRC2B, ATP13A2, AACS, DDX17, BBS10, CDC34, ACBD3, LRRC20, YME1L1, JADE3, ATP6AP2, ARID3A, ZBTB17, WDR46, NOMO2, XRCC2, QDPR, NSMAF,
CNOT6, TYK2, LINC00339, SUPT5H, SACS, MAPK7, ADAR, PMVK, ATP6AP1, CDK19
